Gene list: Norovirus Hu/GII.4/NIHIC17.1/2012/USA capsid protein VP1 (gene: VP1)
Species: Homo sapiens
Database: Enrichr library Virus-Host PPI P-HIPSTer 2020
Set type: human proteins that interact, or are predicted to interact, with a virus or viral protein
Resource: http://phipster.org/

Genes (57):
- ARHGEF4 (Rho guanine nucleotide exchange factor 4)
- SUMO1 (small ubiquitin like modifier 1)
- CSNK2A1 (casein kinase 2 alpha 1)
- IGSF8 (immunoglobulin superfamily member 8)
- FLNA (filamin A)
- ERBB3 (erb-b2 receptor tyrosine kinase 3)
- HSPA5 (heat shock protein family A (Hsp70) member 5)
- PFAS (phosphoribosylformylglycinamidine synthase)
- LGALS1 (galectin 1)
- GRB2 (growth factor receptor bound protein 2)
- CD8A (CD8 subunit alpha)
- THBS1 (thrombospondin 1)
- VCAM1 (vascular cell adhesion molecule 1)
- SUMO2 (small ubiquitin like modifier 2)
- YWHAB (tyrosine 3-monooxygenase/tryptophan 5-monooxygenase activation protein beta)
- BRCA1 (BRCA1 DNA repair associated)
- SQSTM1 (sequestosome 1)
- YWHAZ (tyrosine 3-monooxygenase/tryptophan 5-monooxygenase activation protein zeta)
- SRC (SRC proto-oncogene, non-receptor tyrosine kinase)
- TERF2 (telomeric repeat binding factor 2)
- UBC (ubiquitin C)
- SFN (stratifin)
- STAT1 (signal transducer and activator of transcription 1)
- STAT3 (signal transducer and activator of transcription 3)
- YWHAG (tyrosine 3-monooxygenase/tryptophan 5-monooxygenase activation protein gamma)
- ERBB2 (erb-b2 receptor tyrosine kinase 2)
- RELA (RELA proto-oncogene, NF-kB subunit)
- EP300 (EP300 lysine acetyltransferase)
- EGFR (epidermal growth factor receptor)
- YWHAE (tyrosine 3-monooxygenase/tryptophan 5-monooxygenase activation protein epsilon)
- GRK2 (G protein-coupled receptor kinase 2)
- ATM (ATM serine/threonine kinase)
- BAG3 (BAG cochaperone 3)
- PSMB6 (proteasome 20S subunit beta 6)
- MSN (moesin)
- KIR3DS1 (killer cell immunoglobulin like receptor, three Ig domains and short cytoplasmic tail 1)
- AP2A1 (adaptor related protein complex 2 subunit alpha 1)
- ENO1 (enolase 1)
- NFKB1 (nuclear factor kappa B subunit 1)
- CDK2 (cyclin dependent kinase 2)
- LILRB1 (leukocyte immunoglobulin like receptor B1)
- YWHAQ (tyrosine 3-monooxygenase/tryptophan 5-monooxygenase activation protein theta)
- EZR (ezrin)
- TARS1 (threonyl-tRNA synthetase 1)
- FN1 (fibronectin 1)
- HLA-A (major histocompatibility complex, class I, A)
- ITGA4 (integrin subunit alpha 4)
- APP (amyloid beta precursor protein)
- B2M (beta-2-microglobulin)
- UBD (ubiquitin like modifier D)
- YWHAH (tyrosine 3-monooxygenase/tryptophan 5-monooxygenase activation protein eta)
- TRIM21 (tripartite motif containing 21)
- PIK3R1 (phosphoinositide-3-kinase regulatory subunit 1)
- LILRB2 (leukocyte immunoglobulin like receptor B2)
- CTNNB1 (catenin beta 1)
- NPM1 (nucleophosmin 1)
- TERF1 (telomeric repeat binding factor 1)
